# MS-1

Organism: Homo sapiens
Source: Harmonizome dataset GDSC Cell Line Gene Expression Profiles
Set type: cell line
Association: gene-cell line associations by differential expression of gene across cell lines
Measurement: gene expression by microarray

High expression (263):
MPPE1, AKAP1, UBE3A, DEPDC1, RAB11FIP2, NOX5, ICE2, APOBEC2, NXPE3, LPL, GNAL, DHDDS, SETD6, FBXO31, SCAPER, PFDN2, CBX5, USP13, EIF3A, LDB3, SOX1, EVX1, PCDH9, PSMA4, COX7B,
KPNB1, COX5A, TIPIN, CDC42, SRPK3, EPRS1, PKD2L1, JADE3, PRKAA2, ZFPM2, SUZ12, CILP, IDH3G, RAC3, MYO19, GAMT, PDIA2, DKC1, MYOD1, SPEN, PPAT, NHLH1, SIKE1, RRM1, SMC3,
POLA1, NUP58, HR, NPR2, RO60, VASH2, TOP2A, SSX2IP, ADAMTS8, ELOA, SNCB, SYNGR4, DNAJB1, FANCE, FARSA, CA10, SH3GL2, RNASEH2A, UQCRH, SACS, RABEP1, NEU2, CLOCK, NALF2, SMAD5,
LAS1L, GNL2, TGFB3, OLIG2, UTP11, PGAM2, GABRA5, TPR, SRSF4, KHDRBS1, TBPL1, CNNM1, SLC25A22, TUBG1, PLAAT1, PSMD14, TRAP1, GOLGA8A, PHKA1, NDUFS1, KCNJ4, ZBTB35, PKNOX1, NHLH2, ESRRG,
ZNF692, GP9, PTPRT, LYPLA1, RBMX2, COIL, AKAP10, C1QA, EIF1AX, MORN1, SLC22A14, MAP1B, ACTL8, ABCB7, RCN2, HTR1E, SLC16A7, PRKG2, CCDC59, ELAVL2, CDC27, HSPA8, RUFY3, SNRNP40, NEUROD1,
DDX21, NUDC, PDE1A, KLHL41, POPDC2, DFFA, THBS3, AGO3, CDC7, FAM76A, CHRNE, RAI1, TNPO1, GOLIM4, TAF5, CNIH4, PPFIA2, TCOF1, STAMBPL1, DARS1, LRP8, ITGB3BP, ABCA4, KYAT1, SCML2,
SERBP1, HLF, PTCD2, OPRK1, SLC66A1, CKMT2, PRDX2, FCN2, SPOP, IRS2, HCFC2, MSH4, FGF21, FBXO21, PAPOLB, SNX27, GTPBP8, TYRO3, SUMO4, CEP350, SCAMP5, DSCAM, CEND1, BTBD1, EIF4G3,
SLC17A6, PPFIA4, S1PR2, FSD1, CLEC4M, GMEB1, NEUROD6, CHGB, GABBR2, FAM20B, RCVRN, LRRN2, ARHGDIG, COLEC11, FAF1, NUSAP1, CLDN5, GADD45GIP1, ZWILCH, KCNH1, KIAA0485, APOOL, ATIC, DUSP14, RAP2A,
CISD1, GMPS, EIF5B, NCAPG, LUC7L3, GNLY, HPCA, ATP2B2, PAX6, RWDD1, BLMH, MXI1, EEF2, C1QL1, WDR76, FGF22, CDH7, TIMM44, PARP1, NUCKS1, BARD1, PSMG1, CDKAL1, NDUFB11, MCM3AP-AS1,
DACH1, PCLO, ADAMTS5, COPS3, NLE1, CALM1, KIR2DS3, ZNF385D, SARM1, RASL10A, TAF1B, PYGO1, BRCA2, KCNJ3, FAM90A1, SRRM1, RBBP8, PPP2R2B, MGAT5, RBBP5, ATF6, ABCA5, MAN1C1, PAPSS1, IPO9,
CHD1, RPS8, YBX1, MACROD1, RGS7, EEF1G, INHBE, ING3, GYPA, SUSD4, SYP, PSMC3IP, USP8

Low expression (154):
POP4, TOM1, SERTAD3, LASP1, ZNF224, UBAP1, RAB5A, ACAA1, LAT, BID, KDM3A, DUSP6, ZNF557, USP34, SS18L2, VASP, PLAUR, ATG7, ZFP36L1, CHMP1B, NMI, CAPNS1, CTNNB1, ZNF587, DUSP11,
TMEM144, WDR37, CCS, STAT2, NDUFA3, ARMCX3, ALDH3B2, SPCS1, ADAM12, SEC13, TSC22D4, RBMS2, EFNA4, QRICH1, TRPC4AP, TNFRSF1A, CMTM6, MBOAT7, EDEM2, HLA-DPA1, PCDHGC3, AP4S1, CD164, TMSB10, RAB4B,
MOSPD3, ZNF155, TUSC2, YIPF3, RBM5, CHMP2A, PRKD2, ARL8B, RBKS, ARF3, ISOC2, BICRA, PDCD6IP, CASP8, KCNJ15, HBP1, MYOZ3, MRPS12, ZDHHC3, VPS41, HSPBP1, ZMAT5, TPM2, NAGK, PISD,
YPEL5, OXSR1, CD2BP2, SWAP70, HNRNPH2, PRPF31, TESK1, OGA, KLRA1P, IL9R, SURF1, KIF13B, ANKRD27, FKBPL, LGALS4, LPXN, CAPN1, PSMD8, ETHE1, TRIP10, SOX13, DGCR2, FARS2, GUCY1B2, PPP1R3C,
RHOA, TMEM147, ZNF675, CETN2, HDAC7, ADH7, CRIM1, UBP1, NUP62, ARPC4, PSKH1, ZNF665, GORASP1, PGLYRP4, GCC1, HAB1, LAMP2, EMC3, RABAC1, UQCRFS1, LMO4, CLPTM1, DDAH2, LYL1, PRDX1,
LZTFL1, ADAMTS9, C1D, FN1, MICA, GSTA1, SERPINB6, AP2S1, KLF6, ABCA7, BCL6, LEMD3, ZNF20, PLK2, WASHC5, GNAI2, TMEM131, PRKCQ, TMEM40, ABCA1, NAT1, RAB22A, XRCC4, GABRB2, SHMT1,
NPC2, RPH3AL, GLB1, CDC50A
